Fascia adherens
Homo sapiens, Enrichr library Jensen COMPARTMENTS

Set type: proteins located in a subcellular compartment
Resource: http://compartments.jensenlab.org/

Genes (9):
- JUP (junction plakoglobin)
- VCL (vinculin)
- ACTN1 (actinin alpha 1)
- NRAP (nebulin related anchoring protein)
- GJA1 (gap junction protein alpha 1)
- CTNNA3 (catenin alpha 3)
- DES (desmin)
- DSP (desmoplakin)
- CTNNB1 (catenin beta 1)
